# DNA content decreased during vegetative growth

Organism: Schizosaccharomyces pombe
Source: PomBase single-locus phenotype annotations

A cell phenotype observed in the vegetative growth phase of the life cycle in which the total amount of DNA in a cell is lower than normal.

Genes whose perturbation gives this phenotype (6):
- ddb1 (protein Ddb1): ddb1delta (deletion, Flow cytometry data) PMID:22927644
- drc1 (DNA replication preinitiation complex assembly protein): drc1-CD5A (amino_acid_mutation, Knockdown, Flow cytometry data) PMID:11937031; drc1+ (wild_type, Overexpression, Flow cytometry data) PMID:11937031; drc1-2 (unknown, Flow cytometry data) PMID:11937031; 4 more
- hsk1 (Dbf4(Dfp1)-dependent protein kinase Hsk1): hsk1-T291E (amino_acid_mutation, Overexpression, Flow cytometry data) PMID:9705352; hsk1-D216N (amino_acid_mutation, Overexpression, Flow cytometry data) PMID:9705352
- rad4 (BRCT domain protein Rad4): rad4-42 (amino_acid_mutation, Not assayed or wild type, Flow cytometry data) PMID:15466421
- rfc2 (DNA replication factor C complex subunit Rfc2): rfc2delta (deletion, Flow cytometry data) PMID:9862966
- spp2 (DNA primase large subunit Spp2): spp2-8 (unknown, Not assayed or wild type, Flow cytometry data) PMID:11027257

Further genes annotated to more specific terms (9):
- msp1 (dynamin family GTPase Msp1)
- mts4 (proteasome regulatory particle base subunit RPN1)
- mti2 (translation initiation factor IF-2Mt)
- pog1 (DNA polymerase)
- atp3 (F1-ATPase gamma subunit atp3)
- mpa1 (protein Mpa1)
- oca3 (TPR repeat-containing protein Oca3)
- cce1 (cruciform cutting endonuclease Cce1)
- grx5 (monothiol glutaredoxin Grx5)

Identifier: FYPO:0000453
Synonyms: decreased DNA content during vegetative growth; decreased DNA level during vegetative growth; DNA content reduced during vegetative growth
Parent terms: is a decreased level of substance in cell during vegetative growth; is a altered DNA level during vegetative growth
Child terms with annotated genes: decreased cellular mtDNA level (9)
